Gene list: aminophospholipid flippase activity
Species: Homo sapiens
Database: Harmonizome dataset GO Molecular Function Annotations 2023
Link: http://amigo.geneontology.org/amigo/term/GO:0015247
Set type: molecular function
Association: gene-molecular function associations from curated gene annotations
Measurement: association by literature curation

Genes (7):
ATP11A, ATP11C, ATP8A1, ATP8A2, ATP8B1, CDC50A, CDC50B
